# immunological synapse

Organism: Xenopus tropicalis
Source: Gene Ontology annotations
Aspect: cellular component
Evidence codes: IBA biological aspect of ancestor; IEA electronic annotation

An area of close contact between a lymphocyte (T-, B-, or natural killer cell) and a target cell formed through the clustering of particular signaling and adhesion molecules and their associated membrane rafts on both the lymphocyte and the target cell and facilitating activation of the lymphocyte, transfer of membrane from the target cell to the lymphocyte, and in some situations killing of the target cell through release of secretory granules and/or death-pathway ligand-receptor interaction.

Genes annotated directly (4):
- lgals3 (lectin, galactoside-binding, soluble, 3): is active in, IBA
- LOC116406955 (galectin-3-like): is active in, IBA
- LOC100496148 (galectin-4): is active in, IBA
- scimp (SLP adaptor and CSK interacting membrane protein): located in, IEA

Identifier: GO:0001772
Synonyms: supramolecular activation cluster
Parent terms: is a cellular anatomical structure; part of plasma membrane
